UDP-galactose:glucosylceramide beta-1,4-galactosyltransferase activity
Canis lupus familiaris, Gene Ontology annotations

Catalysis of the reaction: a beta-D-glucosyl-(1<->1')-N-acylsphing-4-enine + UDP-alpha-D-galactose = a beta-D-Gal-(1->4)-beta-D-Glc-(1<->1)-Cer(d18:1(4E)) + H+ + UDP.

Identifier: GO:0008489
Synonyms: LacCer synthase activity; lactosylceramide synthase activity; UDP-galactose glucosylceramide beta-1,4-galactosyltransferase activity
Parent terms: is a UDP-galactosyltransferase activity
Aspect: molecular function
Evidence codes: IBA biological aspect of ancestor; IEA electronic annotation

Genes annotated directly (2):
- B4GALT6 (beta-1,4-galactosyltransferase 6): enables, IEA
- B4GALT5 (beta-1,4-galactosyltransferase 5): enables, IEA; IBA
